# nuclear pore central transport channel

Organism: Gallus gallus
Source: Gene Ontology annotations
Aspect: cellular component
Evidence codes: IBA biological aspect of ancestor

The central substructure of the nuclear pore complex (NPC), through which nucleocytoplasmic transport of RNAs, proteins and small molecules occurs. The central transport channel is filled with FG-nucleoporins, which form a selective barrier and provide a series of binding sites for transporter proteins. Characterized S. cerevisiae FG-nucleoporins include Nup159p, Nup145Np, Nup116p, Nup100p, Nsp1p, Nup57p, Nup49p, Nup42p, Nup53p, Nup59p/Asm4p, Nup60p and Nup1. Characterized vertebrate FG-nucleoporins include Nup214, Nup98, Nup62, Nup54, Nup58/45, NLP1, and Nup153.

Genes annotated directly: part of, IBA (4):
- NUP35 (nucleoporin 35)
- NUTF2 (nuclear transport factor 2)
- NUP62CL (nucleoporin 62 C-terminal like)
- NXT2 (nuclear transport factor 2 like export factor 2)

Identifier: GO:0044613
Synonyms: nuclear pore central channel; nuclear pore central plug; nuclear pore transport channel
Parent terms: is a nuclear protein-containing complex; part of nuclear pore
